Organism: Homo sapiens
Source: Harmonizome
curated annotations of genes with biological processes

response to raffinose: ZFP36L1
regulation of skeletal muscle tissue growth: ACTN3, DLL1, MSTN, NACA
  Any process that modulates the frequency, rate or extent of skeletal muscle growth. (Gene Ontology, GO_0048631)
regulation of osteoclast proliferation: GPNMB, GREM1, NMBR, OCSTAMP, PHF7, TNFAIP3
  Any process that modulates the rate, frequency, or extent of the multiplication or reproduction of osteoclasts, resulting in the expansion of an osteoclast cell population. (Gene Ontology, GO_0090289)
regulation of sperm capacitation: ADAM7, PAEP, TCP11, TCP11X1, TCP11X2, TMPRSS12
metanephric capsule specification: FOXD1
  The regionalization process in which the identity of the metanephric capsule is specified. Identity is considered to be the aggregate of characteristics by which a structure is recognized. (Gene Ontology, GO_0072267)
regulation of cytotoxic T cell differentiation: LILRB4, SART1, TNFSF9
  Any process that modulates the frequency, rate or extent of cytotoxic T cell differentiation. (Gene Ontology, GO_0045583)
negative regulation of dendrite morphogenesis: DPYSL5, GORASP1, RAPGEF2, YWHAH
  Any process that stops, prevents, or reduces the frequency, rate or extent of dendrite morphogenesis. (Gene Ontology, GO_0050774)
rostrocaudal neural tube patterning: ATP6AP2
  The process in which the neural tube is divided into specific regions along the rostrocaudal axis. (Gene Ontology, GO_0021903)
cardiac muscle tissue regeneration: ERBB4, GATA4, RUNX1
  The regrowth of cardiac muscle tissue to repair injured or damaged muscle fibers in the postnatal stage. (Gene Ontology, GO_0061026)
response to oleic acid: DGAT2
  Any process that results in a change in state or activity of a cell or an organism (in terms of movement, secretion, enzyme production, gene expression, etc.) as a result of an oleic acid stimulus. (Gene Ontology, GO_0034201)
G protein-coupled opsin signaling pathway: GRK1, RHOD, RNF7
intermediate filament polymerization or depolymerization: KRT5
response to alkaline pH: ACER1, INSRR, KCNK4
  Any process that results in a change in state or activity of a cell or an organism (in terms of movement, secretion, enzyme production, gene expression, etc.) as a result of a pH stimulus with pH > 7. pH is a measure of the acidity or basicity of an aqueous solution. (Gene Ontology, GO_0010446)
negative regulation of autophagic cell death: ATG5, LAPTM5, TREM2
vesicle scission: DNM1, DNM2
quinone metabolic process: ADH7, AIFM2, CRYZL1, NQO1, NQO2
  The chemical reactions and pathways involving quinone. (Gene Ontology, GO_1901661)
growth plate cartilage axis specification: STC1
  The establishment, maintenance and elaboration of the columnar cartilage along the axis of a long bone that contributes to bone growth. (Gene Ontology, GO_0003421)
negative regulation of keratinocyte apoptotic process: SERPINB13
  Any process that stops, prevents or reduces the frequency, rate or extent of keratinocyte apoptotic process. (Gene Ontology, GO_1902173)
vitamin D catabolic process: CYP24A1, CYP27B1, CYP3A4, FGF23
  The chemical reactions and pathways resulting in the breakdown of vitamin D, any of a group of related, fat-soluble compounds that are derived from delta-5,7 steroids and play a central role in calcium metabolism. Specific forms of vitamin D include calciferol (ergocalciferol; vitamin D2) and cholecalciferol (calciol; vitamin D3). (Gene Ontology, GO_0042369)
NADPH oxidation: FDXR, FMO1, FMO4, FMO5, KCNAB2, PRDX5
  A metabolic process that results in the oxidation of reduced nicotinamide adenine dinucleotide, NADPH, to the oxidized form, NADP. (Gene Ontology, GO_0070995)
asparagine metabolic process: ASNS, ATF4, NIT2
  The chemical reactions and pathways involving asparagine, 2-amino-3-carbamoylpropanoic acid. (Gene Ontology, GO_0006528)
regulation of heat generation: PTGES
  Any process that modulates the rate or extent of heat generation. (Gene Ontology, GO_0031650)
presynaptic modulation of chemical synaptic transmission: FMR1, FXR1, FXR2, GSK3B
response to DNA integrity checkpoint signaling: SMC1A
  A process that acts directly to delay or stop progression through the cell cycle in response to signals generated as a result of DNA integrity checkpoint signaling; contributes to a DNA integrity checkpoint. (Gene Ontology, GO_0072402)
cellular response to flavonoid: IP6K2
detection of cell density: PTPRJ, SMOX
  The series of events in which information about the density of cells in a population is received and converted into a molecular signal. (Gene Ontology, GO_0060245)
cellular response to genistein: UGT3A2
  Any process that results in a change in state or activity of a cell (in terms of movement, secretion, enzyme production, gene expression, etc.) as a result of a genistein stimulus. (Gene Ontology, GO_0071412)
semicircular canal morphogenesis: HOXA1, SPARC, TBX1
  The process in which the anatomical structures of the semicircular canals are generated and organized. (Gene Ontology, GO_0048752)
protein import: APOE, CLU, GPIHBP1, LAMP2, SNX33, ZNF395
  The targeting and directed movement of proteins into a cell or organelle. Not all import involves an initial targeting event. (Gene Ontology, GO_0017038)
renal amino acid absorption: SLC6A18

Collection: GO Biological Process Annotations 2025
